Disease: BH4-deficient hyperphenylalaninemia C
Species: Homo sapiens
Database: Rat Genome Database disease ontology annotations
Description: A tetrahydrobiopterin (BH4)-deficient hyperphenylalaninemia that is characterized by hyperphenylalaninemia, depletion of the neurotransmitters dopamine and serotonin, and progressive cognitive and motor deficits and that has material basis in homozygous or compound heterozygous mutation in the QDPR gene, which encodes an enzyme involved in the salvage pathway for BH4, on chromosome 4p15.
Identifier: DOID:0081130
Synonyms: DHPR DEFICIENCY; DIHYDROPTERIDINE REDUCTASE DEFICIENCY; Dihydropteridine Reductase Deficiency Disease; HPABH4C; HYPERPHENYLALANINEMIA, TETRAHYDROBIOPTERIN-DEFICIENT, DUE TO DHPR DEFICIENCY; QDPR DEFICIENCY
Parent terms: is a autosomal recessive disease; is a tetrahydrobiopterin (BH4)-deficient hyperphenylalaninemia; is a phenylketonuria
Evidence codes: IAGP association of genotype and phenotype

Genes annotated directly (1):
- QDPR (quinoid dihydropteridine reductase): IAGP from ClinVar; IAGP from OMIM; IAGP from ClinVar PMID:10408783; 14 more
